Structure: tooth mesenchyme
Species: Mus musculus
Database: Alliance of Genome Resources curated wild-type expression
Identifier: EMAPA:32891
Parent terms: part of tooth
Child terms with annotated genes: upper jaw tooth mesenchyme (66); lower jaw tooth mesenchyme (200); molar mesenchyme (274); dental papilla (281); incisor mesenchyme (160); dental sac (91)
Aspect: anatomical structure

Genes expressed here (151):
- Rspo4 (R-spondin 4): (TS23, RNA in situ) PMID:17035101
- Mir218-1: (TS21, RNA in situ) PMID:22753148
- Fgf10: (TS21, RNA in situ) PMID:15136142
- Axin2: (TS22, knock-in reporter) PMID:19653310; (TS25, RNA in situ) PMID:15042511
- Ano6: (TS21, RNA in situ) PMID:19059364; (TS22, RNA in situ) PMID:19059364
- Trim24: (TS26, RNA in situ) PMID:10525195
- Fgf7: (TS22, RNA in situ) PMID:7655084; (TS24, RNA in situ) PMID:7655084
- Itgb1: (TS21, immunohistochemistry) PMID:23722005; (TS21, RNA in situ) PMID:8821033; 2 more
- Pdgfa: (TS21, immunohistochemistry) PMID:7649812
- Fgf4: (TS21, immunohistochemistry) PMID:28806497; (TS23, immunohistochemistry) PMID:28806497; 1 more
- Col1a1: (TS21, immunohistochemistry) PMID:8853993; (TS26, RNA in situ) PMID:1879336
- Gtf2ird1 (general transcription factor II I repeat domain-containing 1): (TS22, immunohistochemistry) PMID:12971990; (TS21, immunohistochemistry) PMID:12971990
- Nell1: (TS21, immunohistochemistry) PMID:23264108
- Cdkn1c: (TS21, immunohistochemistry) PMID:11677056
- Nup210: (TS22, immunohistochemistry) PMID:14697343
- Ptn: (TS22, immunohistochemistry) PMID:7867507
- Tsc22d1: (TS21, RNA in situ) PMID:10473130
- Sema3f: (TS21, immunohistochemistry) PMID:21924961
- Sox12: (TS21, RNA in situ) PMID:26864488
- Wnt10a: (TS27, RNA in situ) PMID:22351753
- Gli1 (GLI-Kruppel family member GLI1): (TS22, RNA in situ) PMID:10340755
- Nid2: (TS22, RNA in situ) PMID:12243745
- Dkk3: (TS21, RNA in situ) PMID:15759274
- Frg1: (TS22, RNA in situ) PMID:27234941
- Smad2: (TS21, immunohistochemistry) PMID:28825193
- Zeb2: (TS21, RNA in situ) PMID:22350174; (TS22, RNA in situ) PMID:22350174
- Lepr: (TS22, RNA in situ) PMID:10711499; (TS26, RNA in situ) PMID:10711499
- Tgfb3: (TS25, immunohistochemistry) PMID:1955457; (TS21, RNA in situ) PMID:1723948
- Homer1: (TS21, immunohistochemistry) PMID:32070057
- Prdm1: (TS21, immunohistochemistry) PMID:12204275
- Sox7: (TS21, RNA in situ) PMID:26864488; (TS22, RNA in situ) PMID:26864488
- Dspp: (TS24, RNA in situ) PMID:19783797
- Mapk1 (mitogen-activated protein kinase 1): (TS21, immunohistochemistry) PMID:18203667; (TS22, immunohistochemistry) PMID:18203667
- Ngfr: (TS21, immunohistochemistry) PMID:31922317; (TS23, immunohistochemistry) PMID:31922317
- Hes1: (TS22, RNA in situ) PMID:12167404; (TS21, RNA in situ) PMID:12167404
- Etv5: (TS21, RNA in situ) PMID:9285689
- Pten: (TS24, immunohistochemistry) PMID:18203667
- Wls: (TS22, immunohistochemistry) PMID:20549736; (TS22, RNA in situ) PMID:20549736
- Dlx2: (TS22, RNA in situ) PMID:11180832; (TS21, RNA in situ) PMID:11180832
- Itgb5: (TS21, RNA in situ) PMID:8821033
- Ngf: (TS21, immunohistochemistry) PMID:8907554
- Lhx8: (TS22, RNA in situ) PMID:9570771
- Sox17 (SRY (sex determining region Y)-box 17): (TS21, RNA in situ) PMID:26864488; (TS22, RNA in situ) PMID:26864488
- Etv1: (TS21, RNA in situ) PMID:9285689
- Dipk2a (divergent protein kinase domain 2A): (TS21, RNA in situ) PMID:19587158
- Fgf8: (TS21, immunohistochemistry) PMID:21924961
- Mir206 (microRNA 206): (TS22, RNA in situ) PMID:32722078; (TS21, RNA in situ) PMID:32722078; 1 more
- Tbx22: (TS22, RNA in situ) PMID:12374769; (TS25, RNA in situ) PMID:12374769
- Galnt10: (TS22, RNA in situ) PMID:11159923
- Ccn2: (TS21, immunohistochemistry) PMID:28825193; (TS26, RNA in situ) PMID:12712324
- Col6a1: (TS21, immunohistochemistry) PMID:8853993
- Inhba: (TS21, RNA in situ) PMID:15136142; (TS21, RNA in situ) PMID:19587158; 2 more
- Ano3: (TS23, RNA in situ) PMID:19059364
- Rarb: (TS21, RNA in situ) PMID:10842077
- Smad3: (TS21, immunohistochemistry) PMID:28825193
- Thbs2: (TS24, RNA in situ) PMID:8400410
- Msx1: (TS21, RNA in situ) PMID:16651263; (TS23, RNA in situ) PMID:2565810; 1 more
- Mir378a: (TS21, RNA in situ) PMID:22753148
- Tgm1: (TS26, immunohistochemistry) PMID:23896968
- Maged1: (TS21, immunohistochemistry) PMID:31922317; (TS23, immunohistochemistry) PMID:31922317
- Mme: (TS23, RNA in situ) PMID:7545574
- Bmp7: (TS25, RNA in situ) PMID:7560881
- Apcdd1: (TS22, RNA in situ) PMID:15465500
- Bmpr1a: (TS24, RNA in situ) PMID:21185278; (TS22, RNA in situ) PMID:21185278
- Tgfb1: (TS21, immunohistochemistry) PMID:28825193; (TS21, RNA in situ) PMID:15136142; 2 more
- Pdgfra: (TS24, immunohistochemistry) PMID:9199674; (TS21, immunohistochemistry) PMID:7649812
- Cd2ap: (TS25, immunohistochemistry) PMID:18177421
- Mir98: (TS21, RNA in situ) PMID:22753148
- Runx2: (TS24, RNA in situ) PMID:19783797; (TS21, RNA in situ) PMID:20123092; 3 more
- Col1a2: (TS26, RNA in situ) PMID:1879336
- Nrp2: (TS21, RNA in situ) PMID:11231073; (TS21, immunohistochemistry) PMID:21924961
- Notch1 (notch 1): (TS21, RNA in situ) PMID:12167404
- Galnt5: (TS22, RNA in situ) PMID:11159923
- Bsg: (TS22, immunohistochemistry) PMID:20369361; (TS22, RNA in situ) PMID:20369361
- Rapgef5: (TS21, RNA in situ) PMID:31163262
- Fgfr1 (fibroblast growth factor receptor 1): (TS22, RNA in situ) PMID:15136142; (TS22, RNA in situ) PMID:1667382; 1 more
- Eaf2: (TS23, RNA in situ) PMID:14517999
- Sema3a: (TS24, RNA in situ) PMID:11231073; (TS22, RNA in situ) PMID:11231073; 2 more
- Maob: (TS26, RNA in situ) PMID:12900932; (TS21, immunohistochemistry) PMID:12900932; 1 more
- Osr2: (TS21, RNA in situ) PMID:23872338
- Map2k1: (TS27, RNA in situ) PMID:23239958; (TS22, RNA in situ) PMID:23239958
- Barx1: (TS21, RNA in situ) PMID:7669690
- Ano8: (TS26, RNA in situ) PMID:19059364; (TS22, RNA in situ) PMID:19059364; 1 more
- Kdm5b: (TS22, RNA in situ) PMID:14516692
- Frem1: (TS23, RNA in situ) PMID:17240369; (TS23, immunohistochemistry) PMID:17240369
- Nr2c1 (nuclear receptor subfamily 2, group C, member 1): (TS25, immunohistochemistry) PMID:26712358
- Itga5: (TS22, RNA in situ) PMID:8821033
- Lhx6: (TS22, RNA in situ) PMID:9570771
- Lef1 (lymphoid enhancer binding factor 1): (TS21, RNA in situ) PMID:20123092; (TS21, RNA in situ) PMID:15649466; 1 more
- Mdk: (TS22, immunohistochemistry) PMID:7867507
- Sostdc1: (TS21, RNA in situ) PMID:14623234; (TS24, RNA in situ) PMID:14623234
- Irx3: (TS21, immunohistochemistry) PMID:36773339
- Bambi: (TS21, RNA in situ) PMID:17164417
- Ccnd1 (cyclin D1): (TS21, immunohistochemistry) PMID:12941628; (TS21, immunohistochemistry) PMID:15649466; 2 more
- Jag1: (TS21, RNA in situ) PMID:12167404; (TS21, RNA in situ) PMID:9108364; 1 more
- Tgfbr2: (TS21, immunohistochemistry) PMID:10446266; (TS21, RNA in situ) PMID:8541216
- Sulf1: (TS28, RNA in situ) PMID:22351753; (TS24, RNA in situ) PMID:22351753
- Rb1: (TS22, immunohistochemistry) PMID:15649466; (TS22, immunohistochemistry) PMID:12941628; 1 more
- Tgfa (transforming growth factor alpha): (TS22, RNA in situ) PMID:15965977
- Tnfrsf19: (TS21, RNA in situ) PMID:12972005
- Rbl2: (TS21, immunohistochemistry) PMID:12941628; (TS22, immunohistochemistry) PMID:12941628
- Mir218-2: (TS21, RNA in situ) PMID:22753148
- Fgf3: (TS22, RNA in situ) PMID:16123981; (TS21, RNA in situ) PMID:15136142
- Etv4: (TS21, RNA in situ) PMID:9285689
- Sema4d: (TS21, RNA in situ) PMID:18799546
- Postn: (TS26, RNA in situ) PMID:15042709
- Ccna1: (TS21, immunohistochemistry) PMID:12941628; (TS21, immunohistochemistry) PMID:15649466; 2 more
- Timp3: (TS22, immunohistochemistry) PMID:10985432; (TS21, immunohistochemistry) PMID:10985432
- Bmp4: (TS23, RNA in situ) PMID:11023871; (TS21, RNA in situ) PMID:10633853; 1 more
- Stra6: (TS24, RNA in situ) PMID:9203140
- Sp7: (TS26, RNA in situ) PMID:19783797; (TS24, RNA in situ) PMID:19783797
- Dbx2: (TS21, RNA in situ) PMID:8798145; (TS23, RNA in situ) PMID:8798145
- Sox18: (TS26, RNA in situ) PMID:26864488; (TS21, RNA in situ) PMID:26864488; 1 more
- Hbegf: (TS22, RNA in situ) PMID:15965977
- Fus: (TS22, RNA in situ) PMID:12950080; (TS21, RNA in situ) PMID:12950080
- Vegfd: (TS25, RNA in situ) PMID:9622638
- Id3: (TS22, RNA in situ) PMID:8922523
- Timp1: (TS21, immunohistochemistry) PMID:10985432
- Nrp1 (neuropilin 1): (TS26, RNA in situ) PMID:11231073
- Id1: (TS22, RNA in situ) PMID:8922523
- Col3a1: (TS26, RNA in situ) PMID:1879336
- S100a4 (S100 calcium binding protein A4): (TS21, RNA in situ) PMID:7615639
- Homer2 (homer scaffolding protein 2): (TS21, immunohistochemistry) PMID:32070057
- Ano10: (TS22, RNA in situ) PMID:19059364; (TS21, RNA in situ) PMID:19059364
- Tnc (tenascin C): (TS22, immunohistochemistry) PMID:2451586; (TS23, immunohistochemistry) PMID:2451586
- Dmp1: (TS22, RNA in situ) PMID:25978185
- Sox4: (TS22, RNA in situ) PMID:26864488; (TS21, RNA in situ) PMID:26864488
- Homer3 (homer scaffolding protein 3): (TS21, immunohistochemistry) PMID:32070057
- Sdc1: (TS22, immunohistochemistry) PMID:7867507
- Csnk2a1: (TS26, RNA in situ) PMID:8184654; (TS26, immunohistochemistry) PMID:8184654
- Spry4: (TS22, RNA in situ) PMID:11731251
- Spry1: (TS22, RNA in situ) PMID:15136142; (TS21, RNA in situ) PMID:15136142
- Mir203 (microRNA 203): (TS21, RNA in situ) PMID:22753148
- Zeb1: (TS21, RNA in situ) PMID:22350174
- Mir148a (microRNA 148a): (TS21, RNA in situ) PMID:22753148
- Ccna2: (TS22, immunohistochemistry) PMID:15649466; (TS22, immunohistochemistry) PMID:12941628; 2 more
- Itga6: (TS22, RNA in situ) PMID:8834471
- Gpc6: (TS21, RNA in situ) PMID:10480909
- Pik3r1: (TS24, immunohistochemistry) PMID:18203667; (TS22, immunohistochemistry) PMID:18203667
- Tmsb4x: (TS23, immunohistochemistry) PMID:22344518
- Sema3c: (TS26, RNA in situ) PMID:11231073; (TS24, RNA in situ) PMID:11231073
- Itgav: (TS21, RNA in situ) PMID:8834471
- Ahr: (TS27, RNA in situ) PMID:12068950; (TS22, immunohistochemistry) PMID:12068950; 1 more
- Mapk3: (TS21, immunohistochemistry) PMID:18203667; (TS22, immunohistochemistry) PMID:18203667
- Arnt2: (TS25, RNA in situ) PMID:12502753
- Tgfb2: (TS25, immunohistochemistry) PMID:1955457; (TS22, immunohistochemistry) PMID:10446266; 2 more
- Sfrp4: (TS22, RNA in situ) PMID:9739103
- Smpd3 (sphingomyelin phosphodiesterase 3, neutral): (TS27, immunohistochemistry) PMID:40639673; (TS26, immunohistochemistry) PMID:40639673
- Sulf2: (TS27, RNA in situ) PMID:22351753; (TS24, RNA in situ) PMID:22351753; 2 more
- Id2: (TS22, RNA in situ) PMID:8922523
- Wnt5a: (TS24, RNA in situ) PMID:21879290; (TS22, RNA in situ) PMID:15136142; 4 more

Further genes annotated to more specific terms (299):
Abcg2 Acp5 Acta2 Adcy3 Aimp1 Akt1 Alcam Aldh1a1 Aldh1a2 Aldh1a3 Amelx Ankrd11 Ano1 Appl2 Arnt Ascl5 Atf1 Atf6 Atoh1 Bcl11b Becn1 Bglap Bglap2 Bgn Bmi1
Bmp2 Bmp6 Bmper Bmpr1b Bmpr2 Brd9 Btrc Casp12 Casp3 Cd163 Cd34 Cd68 Cdc42 Cdc50b Cdh2 Cdk4 Chrd Chrna7 Cldn11 Cldn5 Cmklr1 Cnbp Col12a1 Col14a1 Col5a1
Cpne7 Crabp1 Crabp2 Creb3l1 Ctnnb1 Dab1 Dact1 Dact3 Dcn Dixdc1 Dkk1 Dkk2 Dlx1 Dlx3 Dlx4 Dlx5 Dlx6 Dnaja1 Dusp10 Egfl6 Egfr Egr1 Ehmt2 Eif2ak3 Eif3i
Emx2 Enpp2 Epas1 Erbb2 Ercc3 Ern1 Evc2 Fam20c Fbln1 Fbln2 Fgf9 Fhl2 Fmod Fosb Foxb1 Foxf1 Foxj1 Frzb Fst Fxn Gapdh Gdnf Gja1 Gli2 Gli3
Glis1 Gnrhr Grem1 Gtf2i Hand2 Has2 Hey1 Hey2 Hgf Hhip Hif1a Hmga2 Hnrnpab Hnrnpr Hoxb6 Hsp90aa1 Hspa8 Hspg2 Hyal2 Ibsp Id4 Il11ra1 Il11ra2 Itga4 Itm2a
Jup Kctd1 Kdr Kif4 Kit Klf10 Klf4 Kmt2d Larp1 Lfng Lgr4 Lgr5 Lgr6 Lin28a Lrp4 Lrrn3 Ltbp3 Ly6a Lypd1 Lyve1 Map1lc3a Map2k2 Mcam Mcm5 Mcm7
Mdm2 Mir143 Mir145a Mir193a Mir23b Mir363 Mir455 Mir711 Mir875 Mki67 Mmp11 Mmp2 Mmp9 Msx2 mt-Atp6 Mtnr1a Mtnr1b Mycn Nanog Nbl1 Ncam1 Nes Nid1 Notch2 Notum
Nsd2 Nt5e Ntn1 Ntn3 Ntrk2 Ntrk3 Nucleolin Numb Orai1 Pax9 Pcdhga12 Pcna Pdgfb Pdgfrb Pdlim7 Pecam1 Pgk1 Pianp Pou2f1 Pou3f1 Pou5f1 Ppp3ca Ppp3cb Ppp3r1 Prkar1a
Prkd1 Prkd2 Prnp Prph Prrx1 Prrx2 Ptch1 Ptch2 Pthlh Ptprc Ptprm Rab23 Rarg Rbp1 Rdh10 Reln Robo1 Robo2 Ror2 Rpl21 Rps6 Rps6ka1 Rps6ka2 Rps6ka3 Rps6ka6
Rspo1 Rspo2 Rspo3 Runx3 Sack1h Satb2 Sdc2 Sdc3 Sdc4 Sema3b Set Sfrp1 Sfrp2 Sfrp5 Shh Six1 Slc10a7 Slc26a1 Slc26a2 Slc2a1 Slc2a2 Slit2 Slit3 Smad1 Smad5
Smad9 Smarcad1 Smoc2 Snai1 Sost Sox2 Sox5 Sox8 Sox9 Sp6 Sparc Spp1 Stub1 Tac1 Tbx2 Tcf7 Tead1 Tent5a Tfap2a Tfap2b Tff3 Tgfbr1 Thy1 Timp2 Tjp1
Tmsb10 Tnfsf11 Tor1aip2 Traf1 Traf4 Traf6 Trp53 Tuft1 Twist1 Vcan Vegfa Vim Vsnl1 Vwde Wif1 Wnt10b Wnt11 Wnt4 Wnt5b Wnt6 Xbp1 Yap1 Yeats4 Zfp354c
